Organism: Gallus gallus
Source: Gene Ontology annotations
Aspect: cellular component
Evidence codes: IBA biological aspect of ancestor; IEA electronic annotation

Genes annotated directly (3):
- KIF18B (kinesin family member 18B): located in, IEA
- CAMSAP2 (calmodulin regulated spectrin associated protein family member 2): located in, IEA
- NAV3 (neuron navigator 3): colocalizes with, IBA; IEA

Further genes annotated to more specific terms (18):
LOC100859468, SLAIN1, CLIP2, CLIP4, DCTN1, MAPRE1, ABRAXAS2, ASPM, MAPRE3, CAMSAP1, CDK5RAP2, SLAIN2, NCKAP5, CLIP1, MAPRE2, KNSTRN, GAS2L2, NUMA1

GO term: microtubule end
Any end of a microtubule. Microtubule ends differ in that the so-called microtubule plus-end is the one that preferentially grows by polymerization, with respect to the minus-end.
Identifier: GO:1990752
Parent terms: is a cellular anatomical structure; part of microtubule
Child terms with annotated genes: microtubule plus-end (16); microtubule minus-end (5); mitotic spindle astral microtubule end (2)
